# Malaria

Organism: Homo sapiens
Source: Harmonizome dataset ClinVar Gene-Phenotype Associations 2025
Set type: phenotype
Association: gene-phenotype associations by crowd-sourced curation
Measurement: genetic association by literature curation

A protozoan disease caused in humans by four species of the PLASMODIUM genus: PLASMODIUM FALCIPARUM; PLASMODIUM VIVAX; PLASMODIUM OVALE; and PLASMODIUM MALARIAE; and transmitted by the bite of an infected female mosquito of the genus ANOPHELES. Malaria is endemic in parts of Asia, Africa, Central and South America, Oceania, and certain Caribbean islands. It is characterized by extreme exhaustion associated with paroxysms of high FEVER; SWEATING; shaking CHILLS; and ANEMIA. Malaria in ANIMALS is caused by other species of plasmodia.. Malaria is a parasitic disease characterized as a vector-borne arthropod infectious acute or chronic disease caused by the presence of sporozoan parasites of the genus Plasmodium in the red blood cells, transmitted from an infected to an uninfected individual by the bite of anopheline mosquitoes, and characterized by periodic attacks of chills and fever that coincide with mass destruction of blood cells and the release of toxic substances by the parasite at the end of each reproductive cycle. Occurrance is widespread in tropical and subtropical regions, including parts of the Americas, Asia, and Africa.|A protozoan infection caused by the genus Plasmodium. There are four species of Plasmodium that can infect humans: Plasmodium falciparum, vivax, ovale, and malariae. It is transmitted to humans by infected mosquitoes. Signs and symptoms include paroxysmal high fever, sweating, chills, and anemia.|An Aconoidasida infectious disease characterized as a vector-borne infectious disease caused by the presence of protozoan parasites of the genus Plasmodium in the red blood cells, transmitted from an infected to an uninfected individual by the bite of anopheline mosquitoes, and characterized by periodic attacks of chills and fever that coincide with mass destruction of blood cells and the release of toxic substances by the parasite at the end of each reproductive cycle. (Experimental Factor Ontology, EFO_0001068)

Genes (8):
FCGR2A TNF SLC4A1 TIRAP UBL4A CD36 HBB CR1

